ERCC4
Homo sapiens, miEAA, NPInter mature

microRNAs (8):
hsa-miR-1290, hsa-miR-140-3p, hsa-miR-183-3p, hsa-miR-4255, hsa-miR-4312, hsa-miR-494-3p, hsa-miR-544a, hsa-miR-944
